Organism: Rattus norvegicus
Source: Gene Ontology annotations
Aspect: biological process
Evidence codes: IEA electronic annotation; ISO sequence orthology

Genes annotated directly (3):
- Atrx (ATRX, chromatin remodeler): involved in, ISO
- Trir (telomerase RNA component interacting RNase): involved in, IEA
- Tnks (tankyrase): involved in, ISO

GO term: negative regulation of maintenance of mitotic sister chromatid cohesion, telomeric
Any process that stops, prevents or reduces the frequency, rate or extent of maintenance of mitotic sister chromatid cohesion, telomeric.
Identifier: GO:1904908
Synonyms: down regulation of maintenance of mitotic sister chromatid cohesion, telomeric; down regulation of maintenance of mitotic sister chromatin cohesion at telomere; down regulation of maintenance of sister chromatin cohesion at telomere at mitosis; down regulation of maintenance of telomeric mitotic sister chromatin cohesion; down-regulation of maintenance of mitotic sister chromatid cohesion, telomeric; down-regulation of maintenance of mitotic sister chromatin cohesion at telomere
Parent terms: is a negative regulation of maintenance of mitotic sister chromatid cohesion; is a regulation of maintenance of mitotic sister chromatid cohesion, telomeric
Regulates: negatively regulates maintenance of mitotic sister chromatid cohesion, telomeric
